microRNA set: NRG2
Species: Homo sapiens
Database: miEAA, NPInter mature

microRNAs (1):
hsa-miR-129-2-3p
